abnormal cell migration
Mus musculus, Mouse Genome Informatics, Mammalian Phenotype annotations of single-gene genotypes

any anomaly in the movement of cells from one site to another, often occurring during developmental or chemotactic processes

Identifier: MP:0003091
Parent terms: is a abnormal cell motility
Child terms with annotated genes: abnormal neural crest cell migration (34); abnormal primordial germ cell migration (12); abnormal muscle precursor cell migration (9); abnormal leukocyte migration (165); abnormal vascular endothelial cell migration (15); abnormal neuronal migration (111); abnormal lung endothelial cell migration (5); abnormal anterior visceral endoderm cell migration (9); abnormal cell chemotaxis (117); abnormal fibroblast migration (45); increased cell migration (14); decreased cell migration (61); abnormal podocyte motility (2); abnormal keratinocyte migration (9); abnormal hepatoblast migration (1); abnormal sperm migration in female genital tract (26)
Further genes annotated only to more specific terms: 459

Genes whose perturbation gives this phenotype (41):
- Abhd2 (abhydrolase domain containing 2): Abhd2<Gt(pUHachi)8025Imeg>/Abhd2<Gt(pUHachi)8025Imeg> PMID:15721306
- Ajuba (ajuba LIM protein): Ajuba<tm1Gdl>/Ajuba<tm1Gdl> PMID:15728191
- Arid5b (AT-rich interaction domain 5B): Arid5b<Gt(ROSA)75Sor>/Arid5b<Gt(ROSA)75Sor> PMID:17143286
- Brca1 (breast cancer 1, early onset): Brca1<tm2.1Cxd>/Brca1<tm2.1Cxd> PMID:18343216
- Calr (calreticulin): Calr<tm1Star>/Calr<tm1Star> PMID:10739657
- Ccl28 (C-C motif chemokine ligand 28): Ccl28<tm1Takna>/Ccl28<tm1Takna> PMID:29237777
- Clasp2 (CLIP associating protein 2): Clasp2<tm1Gal>/Clasp2<tm1Gal> PMID:17113391
- Cspg4 (chondroitin sulfate proteoglycan 4): Cspg4<tm1Wbst>/Cspg4<tm1Wbst> PMID:10036240
- Dock2 (dedicator of cyto-kinesis 2): Dock2<tm1Tsas>/Dock2<tm1Tsas> PMID:18157938
- Ednrb (endothelin receptor type B): Ednrb<tm1Myks>/Ednrb<tm1Myks> PMID:12812796
- Ehd1 (EH-domain containing 1): Ehd1<tm1Mhor>/Ehd1<tm1Mhor> PMID:17284518
- En1 (engrailed 1): En1<tm1(PDGFB)Nist>/En1<+> PMID:15207855
- Esr1 (estrogen receptor 1 (alpha)): Esr1<tm1.1Ics>/Esr1<tm1.1Ics> PMID:24371309
- Fgf6 (fibroblast growth factor 6): Fgf6<tm1Thbr>/Fgf6<tm1Thbr> PMID:12917328
- Gab1 (growth factor receptor bound protein 2-associated protein 1): Gab1<tm5Wbm>/Gab1<tm5Wbm> PMID:17881575
- Glrx (glutaredoxin): Glrx<tm3Ysh>/Glrx<tm3Ysh> PMID:18586881
- Hdac6 (histone deacetylase 6): Hdac6<tm1.1Tyao>/Hdac6<tm1.1Tyao> PMID:17938201
- Icam1 (intercellular adhesion molecule 1): Icam1<tm1Bay>/Icam1<tm1Bay> PMID:17291995
- Itga8 (integrin alpha 8): Itga8<tm1Lfr>/Itga8<tm1Lfr> PMID:19769957
- Itgb3 (integrin beta 3): Itgb3<tm1Hyn>/Itgb3<tm1Hyn> PMID:11786903
- Kcnj6 (potassium inwardly-rectifying channel, subfamily J, member 6): Kcnj6<wv>/Kcnj6<wv> PMID:2723742; Kcnj6<wv>/Kcnj6<+> PMID:2723742
- Map2k1 (mitogen-activated protein kinase kinase 1): Map2k1<Gt(ROSABetageo)J2Chrn>/Map2k1<Gt(ROSABetageo)J2Chrn> PMID:10209122
- Muc2 (mucin 2): Muc2<tm1Avel>/Muc2<tm1Avel> PMID:11872843
- Myh9 (myosin, heavy polypeptide 9, non-muscle): Myh9<tm2(GFP/MYH10)Rsad>/Myh9<tm2(GFP/MYH10)Rsad> PMID:20679233; Myh9<tm3(GFP/MYH9/MYH10)Rsad>/Myh9<tm3(GFP/MYH9/MYH10)Rsad> PMID:20679233; Myh9<tm4(GFP/MYH10/MYH9)Rsad>/Myh9<tm4(GFP/MYH10/MYH9)Rsad> PMID:20679233
- Nckap1 (NCK-associated protein 1): Nckap1<Gt(RRQ139)Byg>/Nckap1<Gt(RRQ139)Byg> PMID:21693517
- Nckipsd (NCK interacting protein with SH3 domain): Nckipsd<tm1.2Toft>/Nckipsd<tm1.2Toft> PMID:19778379
- Pggt1b (protein geranylgeranyltransferase type I, beta subunit): Pggt1b<tm1.1Mbrg>/Pggt1b<tm1.1Mbrg> PMID:17476360
- Pitx2 (paired-like homeodomain transcription factor 2): Pitx2<tm1Jfm>/Pitx2<tm4(cre)Jfm> PMID:14623826
- Ptk2 (PTK2 protein tyrosine kinase 2): Ptk2<tm1Imeg>/Ptk2<tm1Imeg> PMID:7566154
- Rapgef2 (Rap guanine nucleotide exchange factor (GEF) 2): Rapgef2<tm1.2Hous>/Rapgef2<tm1.2Hous> PMID:20595512
- Sgpl1 (sphingosine phosphate lyase 1): Sgpl1<Gt(ROSA)78Sor>/Sgpl1<Gt(ROSA)78Sor> PMID:17143286
- Sorbs3 (sorbin and SH3 domain containing 3): Sorbs3<tm1Kiok>/Sorbs3<tm1Kiok> PMID:20361963
- Spart (spartin): Spart<tm1.1Xen>/Spart<tm1.1Xen> PMID:22619377
- Tns3 (tensin 3): Tns3<Gt(XK294)Byg>/Tns3<Gt(XK294)Byg> PMID:15733665
- Tpbg (trophoblast glycoprotein): Tpbg<tm1Plst>/Tpbg<tm1Plst> PMID:17507657; Tpbg<tm1Plst>/Tpbg<tm1Plst> PMID:20376365
- Traf4 (TNF receptor associated factor 4): Traf4<tm1Mrio>/Traf4<tm1Mrio> PMID:18284467
- Ube2o (ubiquitin-conjugating enzyme E2O): Ube2o<tm1.1(KOMP)Mbp>/Ube2o<tm1.1(KOMP)Mbp> PMID:28162974
- Uhmk1 (U2AF homology motif (UHM) kinase 1): Uhmk1<tm1Enbl>/Uhmk1<tm1Enbl> PMID:19033656
- Vim (vimentin): Vim<tm1Cba>/Vim<tm1Cba> PMID:9625752; Vim<tm2Cba>/Vim<tm2Cba> PMID:9625752
- Was (Wiskott-Aldrich syndrome): Was<tm1Sbs>/Was<tm1Sbs> PMID:12730112
- Zfp950 (zinc finger protein 950): Zfp950<Gt(ROSA)76Sor>/Zfp950<Gt(ROSA)76Sor> PMID:17143286
